Set: CBC582 (KDM5C)
Species: Homo sapiens
Database: Harmonizome dataset NURSA Protein Complexes
Set type: protein complex
Association: protein-protein complex associations by identification of protein in complex recovered using IP-MS
Measurement: protein complex by immuno-precipitation followed by mass spectrometry

Genes (63):
- QRICH1 (glutamine rich 1)
- HSPA6 (heat shock protein family A (Hsp70) member 6)
- TUBA3E (tubulin alpha 3e)
- TUBB (tubulin beta class I)
- TOP1 (DNA topoisomerase I)
- HSPA5 (heat shock protein family A (Hsp70) member 5)
- QSER1 (glutamine and serine rich 1)
- ACTL6A (actin like 6A)
- ACTG1 (actin gamma 1)
- ELOC (elongin C)
- CDC42BPA (CDC42 binding protein kinase alpha)
- NUMA1 (nuclear mitotic apparatus protein 1)
- DDX17 (DEAD-box helicase 17)
- ACTG2 (actin gamma 2, smooth muscle)
- LMNA (lamin A/C)
- SYNE2 (spectrin repeat containing nuclear envelope protein 2)
- FAM161A (FAM161 centrosomal protein A)
- HSPA2 (heat shock protein family A (Hsp70) member 2)
- DEFB112 (defensin beta 112)
- HNRNPK (heterogeneous nuclear ribonucleoprotein K)
- UBA52 (ubiquitin A-52 residue ribosomal protein fusion product 1)
- EIF4A1 (eukaryotic translation initiation factor 4A1)
- TUBB4B (tubulin beta 4B class IVb)
- HSPB1 (heat shock protein family B (small) member 1)
- RAB6C (RAB6C, member RAS oncogene family)
- PCBP3 (poly(rC) binding protein 3)
- DAXX (death domain associated protein)
- DCD (dermcidin)
- SF3B5 (splicing factor 3b subunit 5)
- NOLC1 (nucleolar and coiled-body phosphoprotein 1)
- TCOF1 (treacle ribosome biogenesis factor 1)
- RUVBL2 (RuvB like AAA ATPase 2)
- PCBP1 (poly(rC) binding protein 1)
- HSPA1L (heat shock protein family A (Hsp70) member 1 like)
- POLR1D (RNA polymerase I and III subunit D)
- MYH3 (myosin heavy chain 3)
- ATAD2B (ATPase family AAA domain containing 2B)
- DSG1 (desmoglein 1)
- TRIM54 (tripartite motif containing 54)
- EIF4A3 (eukaryotic translation initiation factor 4A3)
- TANC2 (tetratricopeptide repeat, ankyrin repeat and coiled-coil containing 2)
- RUVBL1 (RuvB like AAA ATPase 1)
- POLR1C (RNA polymerase I and III subunit C)
- RPA1 (replication protein A1)
- HSP90AB1 (heat shock protein 90 alpha family class B member 1)
- TOP2A (DNA topoisomerase II alpha)
- MKI67 (marker of proliferation Ki-67)
- TUBA1C (tubulin alpha 1c)
- DDX5 (DEAD-box helicase 5)
- HSPA1B (heat shock protein family A (Hsp70) member 1B)
- RGSL1 (regulator of G protein signaling like 1)
- DNAH7 (dynein axonemal heavy chain 7)
- MATR3 (matrin 3)
- SNRPB2 (small nuclear ribonucleoprotein polypeptide B2)
- QPRT (quinolinate phosphoribosyltransferase)
- TYMSOS (TYMS opposite strand RNA)
- TUBB2A (tubulin beta 2A class IIa)
- RACGAP1 (Rac GTPase activating protein 1)
- GTF2I (general transcription factor IIi)
- HSPA8 (heat shock protein family A (Hsp70) member 8)
- NHP2 (NHP2 ribonucleoprotein)
- PCBP2 (poly(rC) binding protein 2)
- NDRG1 (N-myc downstream regulated 1)
